Organism: Homo sapiens
Source: CellMarker 2.0
Tissue: Liver
Condition: Liver Cancer

Marker genes (1):
- IL-7R: experiment (PMID 32426177)

Cell type: CD4+ T cell, Liver, Liver Cancer
Cell Ontology: CL:0000624
Papers: Heterogeneity of exhausted T cells in the tumor microenvironment is linked to patient survival following resection in hepatocellular carcinoma. Oncoimmunology 2020 (PMID 32426177)
